Organism: Homo sapiens
Source: Harmonizome dataset GO Biological Process Annotations
Set type: biological process
Association: gene-biological process associations from curated gene annotations
Measurement: association by literature curation

Genes (2):
CHMP1A FOXA2

Gene list: negative regulation of transcription by glucose
Any process involving glucose that stops, prevents or reduces the rate of transcription. The presence of glucose in the growth medium inhibits the synthesis of certain enzymes in bacteria growing on the medium. For example, transcription of some catabolic operons is under negative control by specific repressors and glucose is an anti-inducer of xylose utilization and glycerol kinase. (Gene Ontology, GO_0045014)
Link: http://amigo.geneontology.org/amigo/term/GO:0045014
